Organism: Drosophila melanogaster
Source: FlyBase gene groups

Members (3):
- CG1271 (uncharacterized protein)
- mri (mrityu)
- CG8298 (uncharacterized protein)

Gene group: Pseudo-glycerol kinase (PGK)
Identifier: FBgg0000636
Parent terms: subgroup of Pseudokinases (PSEUK); subgroup of Glycerol kinase-like (GK-L)
